protein insertion into mitochondrial outer membrane
Xenopus tropicalis, Gene Ontology annotations

The process comprising the insertion of proteins from outside the organelle into the mitochondrial outer membrane, mediated by large outer membrane translocase complexes.

Identifier: GO:0045040
Synonyms: mitochondrial outer membrane protein import; protein import into mitochondrial outer membrane; protein transport into mitochondrial outer membrane
Parent terms: is a outer mitochondrial membrane organization; is a protein insertion into mitochondrial membrane
Aspect: biological process
Evidence codes: IBA biological aspect of ancestor

Genes annotated directly: involved in, IBA (4):
- samm50 (SAMM50 sorting and assembly machinery component)
- mtx3 (metaxin 3)
- mtx2 (metaxin 2)
- mtx1 (metaxin 1)
